GO term: negative regulation of T cell migration
Species: Sus scrofa
Database: Gene Ontology annotations
Description: Any process that stops, prevents or reduces the frequency, rate or extent of T cell migration.
Identifier: GO:2000405
Synonyms: negative regulation of T lymphocyte migration; negative regulation of T-cell migration; negative regulation of T-lymphocyte migration
Parent terms: is a negative regulation of lymphocyte migration; is a regulation of T cell migration
Regulates: negatively regulates T cell migration
Child terms with annotated genes: negative regulation of T cell extravasation (1)
Aspect: biological process
Evidence codes: IBA biological aspect of ancestor; IEA electronic annotation; ISS sequence or structural similarity

Genes annotated directly (3):
- APOD (apolipoprotein D): involved in, ISS
- LRCH1 (leucine rich repeats and calponin homology domain containing 1): involved in, IBA; IEA
- CD69 (CD69 molecule): involved in, IEA

Further genes annotated to more specific terms (1):
IL27RA
